presumptive neural retina
Danio rerio, Alliance of Genome Resources curated wild-type expression

Portion of tissue that is the inner layer of the optic cup and will become the neural retina.

Identifier: ZFA:0001071
Synonyms: inner layer optic cup; presumptive retinas
Parent terms: is a anatomical entity; is a portion of tissue; part of optic cup
Aspect: zebrafish anatomy

Genes expressed here (139):
- aldh1a2 (aldehyde dehydrogenase 1 family, member A2): (Pharyngula:Prim-5, RNA in situ) PMID:17634100; (Pharyngula:Prim-5, RNA in situ) PMID:12050134
- aldh1a3 (aldehyde dehydrogenase 1 family, member A3): (Pharyngula:Prim-5, RNA in situ) PMID:18262854
- aph1b (aph-1B gamma-secretase subunit): (Pharyngula:Prim-5, RNA in situ) PMID:16464238
- ascl1a (achaete-scute family bHLH transcription factor 1a): (Pharyngula:Prim-5, RNA in situ) PMID:16531401; (Pharyngula:Prim-5, RNA in situ) PMID:7813774
- atoh7 (atonal bHLH transcription factor 7): (Pharyngula:Prim-5, RNA in situ) PMID:18216175; (Pharyngula:Prim-5, RNA in situ) PMID:16457994; 5 more
- bambia (BMP and activin membrane bound inhibitor a): (Pharyngula:Prim-5, RNA in situ)
- blm (BLM RecQ like helicase): (Larval:Protruding-mouth, RNA in situ) PMID:17483412; (Pharyngula:Prim-5, RNA in situ) PMID:17483412; 7 more
- bmp2b (bone morphogenetic protein 2b): (Segmentation:26+ somites, RNA in situ) PMID:19164594
- bmp4 (bone morphogenetic protein 4): (Segmentation:26+ somites, RNA in situ) PMID:19164594; (Pharyngula:Prim-5, RNA in situ) PMID:17948314
- bmp7b (bone morphogenetic protein 7b): (Pharyngula:Prim-5, RNA in situ) PMID:18602348
- brd2a (bromodomain containing 2a): (Pharyngula:Prim-5, RNA in situ) PMID:18402692
- cacnb4a (calcium voltage-gated channel auxiliary subunit beta 4a): (Pharyngula:Prim-5, RNA in situ) PMID:19035348
- cad (carbamoyl-phosphate synthetase 2, aspartate transcarbamylase, and dihydroorotase): (Pharyngula:Prim-5, RNA in situ) PMID:15937129
- cdc42ep2 (CDC42 effector protein 2): (Segmentation:26+ somites, RNA in situ); (Pharyngula:Prim-5, RNA in situ); 1 more
- clstn1 (calsyntenin 1): (Pharyngula:Prim-5, RNA in situ) PMID:25009257
- cnbpa (CCHC-type zinc finger, nucleic acid binding protein a): (Segmentation:26+ somites, RNA in situ) PMID:17471504
- cobl (cordon-bleu WH2 repeat protein): (Pharyngula:Prim-5, RNA in situ) PMID:23203810
- crabp2a (cellular retinoic acid binding protein 2, a): (Pharyngula:Prim-5, RNA in situ) PMID:15661643
- crabp2b (cellular retinoic acid binding protein 2, b): (Pharyngula:Prim-5, RNA in situ) PMID:15661643
- crb2a (crumbs cell polarity complex component 2a): (Pharyngula:Prim-5, RNA in situ) PMID:16713951
- creb1a (cAMP responsive element binding protein 1a): (Pharyngula:Prim-5, immunohistochemistry) PMID:17531969
- crk (CRK proto-oncogene, adaptor protein): (Pharyngula:Prim-5, RNA in situ) PMID:34268820
- cryaba (crystallin, alpha B, a): (Pharyngula:Prim-5, immunohistochemistry) PMID:18406404
- csnk1db (casein kinase 1, delta b): (Pharyngula:Prim-5, RNA in situ) PMID:18064361
- csnk1g2a (casein kinase 1, gamma 2a): (Pharyngula:Prim-5, RNA in situ) PMID:18064361
- cyp26c1 (cytochrome P450 family 26 subfamily C member 1): (Pharyngula:Prim-5, RNA in situ) PMID:15979416
- dact1 (dishevelled binding antagonist of beta catenin 1): (Pharyngula:Prim-5, RNA in situ) PMID:15188426
- dctn1a (dynactin subunit 1a): (Pharyngula:Prim-5, immunohistochemistry) PMID:18805097
- dlb (deltaB): (Pharyngula:Prim-5, RNA in situ) PMID:18805097
- dlc (deltaC): (Pharyngula:Prim-5, immunohistochemistry) PMID:18805097; (Pharyngula:Prim-5, RNA in situ) PMID:18805097; 1 more
- eaf1 (ELL associated factor 1): (Pharyngula:Prim-5, RNA in situ) PMID:19380582
- eaf2 (ELL associated factor 2): (Pharyngula:Prim-5, RNA in situ) PMID:19380582
- efna3b (ephrin A3b): (Pharyngula:Prim-5, RNA in situ) PMID:18089288
- efna5a (ephrin A5a): (Pharyngula:Prim-5, RNA in situ) PMID:16236770; (Pharyngula:Prim-5, RNA in situ) PMID:18089288
- efnb2a (ephrin B2a): (Pharyngula:Prim-5, RNA in situ) PMID:15755805; (Segmentation:26+ somites, RNA in situ) PMID:19164594
- elovl4b (ELOVL fatty acid elongase 4b): (Pharyngula:Prim-5, RNA in situ) PMID:20601113
- eno2 (enolase 2): (Hatching:Long-pec, RNA in situ) PMID:17897967; (Pharyngula:Prim-25, RNA in situ) PMID:17897967; 5 more
- epha4b (eph receptor A4b): (Segmentation:26+ somites, RNA in situ) PMID:19164594; (Pharyngula:Prim-5, RNA in situ) PMID:16236770; 2 more
- fabp3 (fatty acid binding protein 3, muscle and heart): (Pharyngula:Prim-5, RNA in situ) PMID:17480210
- fgf19 (fibroblast growth factor 19): (Pharyngula:Prim-5, RNA in situ) PMID:18089288; (Pharyngula:Prim-5, RNA in situ) PMID:16256099
- fgf3 (fibroblast growth factor 3): (Pharyngula:Prim-5, RNA in situ) PMID:18089288
- fgf8a (fibroblast growth factor 8a): (Pharyngula:Prim-5, RNA in situ) PMID:17708537; (Pharyngula:Prim-5, RNA in situ) PMID:18089288
- fgfr1a (fibroblast growth factor receptor 1a): (Pharyngula:Prim-5, RNA in situ) PMID:18089288
- fgfr4 (fibroblast growth factor receptor 4): (Pharyngula:Prim-5, RNA in situ) PMID:18089288
- foxd1 (forkhead box D1): (Pharyngula:Prim-5, RNA in situ) PMID:33811086
- foxg1a (forkhead box G1a): (Pharyngula:Prim-5, RNA in situ) PMID:18089288; (Pharyngula:Prim-5, RNA in situ) PMID:16236770
- foxl1 (forkhead box L1): (Pharyngula:Prim-5, RNA in situ) PMID:16980626
- foxn4 (forkhead box N4): (Pharyngula:Prim-5, RNA in situ) PMID:15464224; (Segmentation:26+ somites, RNA in situ) PMID:15464224
- foxp1b (forkhead box P1b): (Pharyngula:Prim-5, RNA in situ) PMID:17876603
- gdf6a (growth differentiation factor 6a): (Pharyngula:Prim-5, RNA in situ) PMID:17634100
- gins3 (GINS complex subunit 3): (Pharyngula:Prim-5, RNA in situ); (Segmentation:20-25 somites, RNA in situ); 1 more
- grin1a (glutamate ionotropic receptor NMDA type subunit 1a): (Pharyngula:Prim-5, RNA in situ) PMID:16123982
- grin2da (glutamate ionotropic receptor NMDA type subunit 2D a): (Pharyngula:Prim-5, RNA in situ) PMID:16123982
- grin2db (glutamate ionotropic receptor NMDA type subunit 2D b): (Pharyngula:Prim-5, RNA in situ) PMID:16123982
- grna (granulin a): (Pharyngula:Prim-5, RNA in situ) PMID:16277664
- hdac1 (histone deacetylase 1): (Pharyngula:Prim-5, RNA in situ) PMID:15944187
- her4.1 (hairy-related 4, tandem duplicate 1): (Segmentation:26+ somites, RNA in situ) PMID:17331493
- hes1 (hes family bHLH transcription factor 1): (Pharyngula:Prim-5, RNA in situ) PMID:16464238
- hmx4 (H6 family homeobox 4): (Pharyngula:Prim-5, RNA in situ) PMID:17634100
- hs6st1a (heparan sulfate 6-O-sulfotransferase 1a): (Pharyngula:Prim-5, RNA in situ) PMID:17075883
- hs6st3b (heparan sulfate 6-O-sulfotransferase 3b): (Pharyngula:Prim-5, RNA in situ) PMID:17075883
- id2a (inhibitor of DNA binding 2a): (Pharyngula:Prim-5, RNA in situ) PMID:16252281
- igf2r (insulin like growth factor 2 receptor): (Pharyngula:Prim-5, RNA in situ) PMID:16411117
- insm1a (INSM transcriptional repressor 1a): (Pharyngula:Prim-5, RNA in situ) PMID:16487754
- irx4a (iroquois homeobox 4a): (Pharyngula:Prim-5, RNA in situ) PMID:16217788
- isl1a (ISL LIM homeobox 1a): (Pharyngula:Prim-5, RNA in situ) PMID:16457799; (Pharyngula:Prim-5, RNA in situ) PMID:21069830
- lamb1a (laminin subunit beta 1a): (Pharyngula:Prim-5, RNA in situ) PMID:17525174
- lamc1 (laminin subunit gamma 1): (Pharyngula:Prim-5, RNA in situ) PMID:17525174
- lmo4b (LIM domain only 4b): (Segmentation:20-25 somites, RNA in situ); (Segmentation:26+ somites, RNA in situ); 1 more
- m17 (IL-6 subfamily cytokine M17): (Pharyngula:Prim-5, RNA in situ) PMID:18201692
- m6pr (mannose-6-phosphate receptor (cation dependent)): (Pharyngula:Prim-5, RNA in situ) PMID:16411117
- mab21l2 (mab-21-like 2): (Pharyngula:Prim-5, RNA in situ) PMID:11677058
- meis1b (Meis homeobox 1 b): (Pharyngula:Prim-5, RNA in situ) PMID:18216175; (Pharyngula:Prim-5, RNA in situ) PMID:18656453
- melk (maternal embryonic leucine zipper kinase): (Pharyngula:Prim-5, RNA in situ) PMID:16024803
- mmrn2a (multimerin 2a): (Pharyngula:Prim-5, RNA in situ) PMID:18095348
- mpped2 (metallophosphoesterase domain containing 2b): (Segmentation:26+ somites, RNA in situ) PMID:15820136
- msx1a (muscle segment homeobox 1a): (Pharyngula:Prim-5, RNA in situ)
- msx3 (muscle segment homeobox 3): (Pharyngula:Prim-5, RNA in situ) PMID:15755805
- mt2 (metallothionein 2): (Pharyngula:Prim-5, RNA in situ) PMID:15276328
- myca (MYC proto-oncogene, bHLH transcription factor a): (Pharyngula:Prim-5, RNA in situ) PMID:17553562; (Pharyngula:Prim-5, RNA in situ) PMID:20553708; 1 more
- mycb (MYC proto-oncogene, bHLH transcription factor b): (Pharyngula:Prim-5, RNA in situ) PMID:17553562
- mych (myelocytomatosis oncogene homolog): (Pharyngula:Prim-5, RNA in situ) PMID:17553562
- mycla (MYCL proto-oncogene, bHLH transcription factor a): (Pharyngula:Prim-5, RNA in situ) PMID:17553562
- myclb (MYCL proto-oncogene, bHLH transcription factor b): (Pharyngula:Prim-5, RNA in situ) PMID:17553562
- mycn (MYCN proto-oncogene, bHLH transcription factor): (Pharyngula:Prim-5, RNA in situ) PMID:17553562
- neurod1 (neuronal differentiation 1): (Pharyngula:Prim-5, RNA in situ) PMID:9733104; (Pharyngula:Prim-5, RNA in situ) PMID:29276941
- notch1a (notch receptor 1a): (Pharyngula:Prim-5, RNA in situ) PMID:18805097
- nr2e1 (nuclear receptor subfamily 2, group E, member 1): (Pharyngula:Prim-5, RNA in situ) PMID:17127102
- nr2e3 (nuclear receptor subfamily 2, group E, member 3): (Pharyngula:Prim-5, RNA in situ) PMID:17127102
- ntmt1 (N-terminal Xaa-Pro-Lys N-methyltransferase 1): (Pharyngula:Prim-5, RNA in situ); (Segmentation:26+ somites, RNA in situ); 1 more
- olfm1a (olfactomedin 1a): (Pharyngula:Prim-5, RNA in situ) PMID:17681890
- onecut1 (one cut homeobox 1): (Pharyngula:Prim-5, RNA in situ) PMID:15385156
- otx1 (orthodenticle homeobox 1): (Pharyngula:Prim-5, RNA in situ) PMID:8619954
- pacsin1b (protein kinase C and casein kinase substrate in neurons 1b): (Pharyngula:Prim-5, RNA in situ) PMID:23203810
- pax2a (paired box 2a): (Pharyngula:Prim-5, RNA in situ) PMID:17074092
- pax6a (paired box 6a): (Pharyngula:Prim-5, RNA in situ) PMID:18479681; (Pharyngula:Prim-5, RNA in situ) PMID:17692308; 2 more
- pax6b (paired box 6b): (Pharyngula:Prim-5, RNA in situ) PMID:17098734
- pdss1 (prenyl (decaprenyl) diphosphate synthase, subunit 1): (Pharyngula:Prim-5, RNA in situ); (Segmentation:20-25 somites, RNA in situ); 1 more
- pdzrn3b (PDZ domain containing RING finger 3b): (Pharyngula:Prim-5, RNA in situ) PMID:22252497
- pitx3 (paired-like homeodomain 3): (Pharyngula:Prim-5, RNA in situ) PMID:18053265
- plxna1a (plexin A1a): (Pharyngula:Prim-5, RNA in situ) PMID:29107805
- plxna1b (plexin A1b): (Pharyngula:Prim-5, RNA in situ) PMID:29107805
- plxna4 (plexin A4): (Pharyngula:Prim-5, RNA in situ) PMID:29107805
- prdm4 (PR domain containing 4): (Segmentation:26+ somites, RNA in situ) PMID:18231586
- prkacaa (protein kinase, cAMP-dependent, catalytic, alpha, genome duplicate a): (Pharyngula:Prim-5, RNA in situ) PMID:30468770
- psenen (presenilin enhancer, gamma-secretase subunit): (Pharyngula:Prim-5, RNA in situ) PMID:16464238
- ptena (phosphatase and tensin homolog A): (Pharyngula:Prim-5, RNA in situ) PMID:16193492
- ptmaa (prothymosin alpha a): (Pharyngula:Prim-5, RNA in situ) PMID:18351673
- rad21a (RAD21 cohesin complex component a): (Pharyngula:Prim-5, RNA in situ) PMID:20553708
- recql5 (RecQ helicase-like 5): (Larval:Protruding-mouth, RNA in situ) PMID:17483412; (Pharyngula:Prim-25, RNA in situ) PMID:17483412; 7 more
- rho (rhodopsin): (Pharyngula:Prim-5, RNA in situ) PMID:15623803
- rorab (RAR-related orphan receptor A, paralog b): (Pharyngula:Prim-5, RNA in situ) PMID:17374568
- rx1 (retinal homeobox gene 1): (Pharyngula:Prim-5, RNA in situ) PMID:17332774; (Pharyngula:Prim-5, RNA in situ) PMID:25106852; 1 more
- sema6a (sema domain, transmembrane domain (TM), and cytoplasmic domain, (semaphorin) 6A): (Pharyngula:Prim-5, RNA in situ) PMID:22330030
- sfrp5 (secreted frizzled-related protein 5): (Pharyngula:Prim-5, RNA in situ) PMID:17222974
- slc6a6b (solute carrier family 6 member 6b): (Segmentation:26+ somites, RNA in situ) PMID:18407297; (Pharyngula:Prim-5, RNA in situ) PMID:18407297
- slco1d1 (solute carrier organic anion transporter family, member 1D1): (Pharyngula:Prim-5, RNA in situ); (Segmentation:26+ somites, RNA in situ); 1 more
- smarca4a (SWI/SNF related BAF chromatin remodeling complex subunit ATPase 4a): (Pharyngula:Prim-5, RNA in situ) PMID:12748389
- sox18 (SRY-box transcription factor 18): (Pharyngula:Prim-5, RNA in situ) PMID:18032732
- sox2 (SRY-box transcription factor 2): (Segmentation:26+ somites, RNA in situ) PMID:17443814; (Pharyngula:Prim-5, RNA in situ) PMID:16408288
- spra (sepiapterin reductase a): (Pharyngula:Prim-5, RNA in situ) PMID:17024299
- spry1 (sprouty homolog 1, antagonist of FGF signaling (Drosophila)): (Segmentation:26+ somites, RNA in situ) PMID:18729221
- tbx2b (T-box transcription factor 2b): (Segmentation:26+ somites, RNA in situ) PMID:19164594; (Segmentation:26+ somites, RNA in situ) PMID:10664151; 2 more
- tbx4 (T-box transcription factor 4): (Pharyngula:Prim-5, RNA in situ) PMID:10664151; (Segmentation:26+ somites, RNA in situ) PMID:10664151
- tbx5a (T-box transcription factor 5a): (Segmentation:26+ somites, RNA in situ) PMID:19164594; (Segmentation:26+ somites, RNA in situ) PMID:10664151; 5 more
- tcf7 (transcription factor 7): (Pharyngula:Prim-5, RNA in situ) PMID:15765502
- tead3a (TEA domain family member 3 a): (Pharyngula:Prim-25, RNA in situ) PMID:17916448; (Hatching:Long-pec, RNA in situ) PMID:17916448; 3 more
- tgfb2 (transforming growth factor, beta 2): (Pharyngula:Prim-5, RNA in situ)
- uhrf1 (ubiquitin-like with PHD and ring finger domains 1): (Pharyngula:Prim-5, RNA in situ) PMID:17242348
- unc45a (unc-45 myosin chaperone A): (Pharyngula:Prim-5, RNA in situ) PMID:18462713
- unc5b (unc-5 netrin receptor B): (Pharyngula:Prim-5, RNA in situ) PMID:17708418
- utp23 (UTP23 small subunit processome component): (Segmentation:20-25 somites, RNA in situ); (Pharyngula:Prim-5, RNA in situ); 1 more
- vax2 (ventral anterior homeobox 2): (Pharyngula:Prim-5, RNA in situ) PMID:16236770; (Pharyngula:Prim-5, RNA in situ) PMID:18089288; 3 more
- vsx1 (visual system homeobox 1 homolog, chx10-like): (Pharyngula:Prim-5, RNA in situ) PMID:9368856
- xrcc5 (X-ray repair complementing 5): (Pharyngula:Prim-5, RNA in situ) PMID:15914672
- xrcc6 (X-ray repair cross complementing 6): (Pharyngula:Prim-5, RNA in situ) PMID:17630212
- zc3h12b (zinc finger CCCH-type containing 12B): (Pharyngula:Prim-5, RNA in situ); (Segmentation:26+ somites, RNA in situ); 1 more
- zgc:172136 (zgc:172136): (Segmentation:26+ somites, RNA in situ); (Pharyngula:Prim-5, RNA in situ); 1 more
- zic2a (zic family member 2 (odd-paired homolog, Drosophila), a): (Pharyngula:Prim-5, RNA in situ) PMID:18358464; (Pharyngula:Prim-5, RNA in situ) PMID:18248235
